Organism: Nakaseomyces glabratus CBS 138
Source: Gene Ontology annotations
Aspect: molecular function
Evidence codes: IEA electronic annotation

Genes annotated directly (1):
- CAGL0L07370g: enables, IEA

GO term: uridylyltransferase activity
Catalysis of the transfer of an uridylyl group to an acceptor.
Identifier: GO:0070569
Synonyms: uridyl transferase activity; uridyltransferase activity
Parent terms: is a nucleotidyltransferase activity
